Organism: Sus scrofa
Source: Gene Ontology annotations
Aspect: biological process
Evidence codes: IEA electronic annotation

Genes annotated directly (1):
- ADAM10 (ADAM metallopeptidase domain 10): involved in, IEA

Further genes annotated to more specific terms (165):
NINJ1, CXCR4, CCR2, MIR92A-1, CLIC3, PRKD2, XBP1, CNMD, C5AR1, TSPAN12, ECSCR, FOXC1, VEGFA, NODAL, IL1A, ADGRB3, TNMD, HOXA5, HK2, SIRT6, HIPK2, CCL11, CXCL8, FLT1, MDK,
EMP2, EFNA3, VEGFC, F3, CTNNB1, TGFB1, MTDH, CXCL12, JMJD8, SULF1, FUT1, ATF2, TMIGD2, STAT1, ADM, EPHA1, HSPB1, GDF2, OR10J5, GATA4, FOXJ2, PTGIS, E2F2, EMILIN1, HSPB6,
EMILIN2, C3, TSPAN18, C5, NAXE, VASH2, TEK, HYAL1, FGF1, FGF18, STAB1, HRG, FYN, FOXO4, RECK, GAB1, MINAR1, ITGA5, CD40, PML, EMC10, KDR, ADGRB1, ATP2B4, ABL1,
ADGRB2, ETS1, WNT5A, AQP1, ITGB1, TLR3, IL10, RHOJ, SPRY2, WARS1, SERPINE1, LOC100520680, CHI3L1, VASH1, RELA, SPHK1, PIK3CB, KRIT1, SEMA4A, PRKCA, TNFRSF12A, LEP, HMOX1, CREB3L1, FASLG,
MECP2, PTPN6, EGLN1, APLNR, EPHA2, COL4A2, SP1, C3AR1, JAK1, GATA6, SEMA6A, PLXND1, CD34, PIK3CG, ADGRA2, COL4A3, NRP1, FOXC2, TGFBR1, ISL1, SARS1, SERPINF1, TNN, GLUL, CTNND1,
PKM, ZNF304, RRAS, TGM2, ISM1, NF1, AKT3, SPRED1, RAPGEF3, AGGF1, PGK1, RNH1, TIE1, IL17F, ANGPTL3, APOH, DLL1, PAK4, THBS1, RGCC, SPARC, PTK2B, PTPRM, SEMA3E, BRCA1,
CYP1B1, JUP, GREM1, DAB2IP, THBS2, TNF, WNK1, ANGPT4, PLCG1, ALOX5, EPN1, PDE3B, SFRP2, HIF1A, PPP1R16B

GO term: regulation of vasculature development
Any process that modulates the frequency, rate or extent of vasculature development.
Identifier: GO:1901342
Parent terms: is a regulation of multicellular organismal development
Regulates: regulates vasculature development
Child terms with annotated genes: regulation of angiogenesis (161); negative regulation of vasculature development (62); positive regulation of vasculature development (91)
